Organism: Homo sapiens
Source: miEAA, miRPathDB Reactome mature

microRNAs (3):
- hsa-miR-1297
- hsa-miR-3678-3p
- hsa-miR-4465

microRNA set: Activation of SMO
